GO0001542 ovulation from ovarian follicle
Rattus norvegicus, miEAA, miRWalk GO mature

microRNAs (1):
- rno-miR-29b-3p
